GATA1 (GATA binding protein 1)
Homo sapiens, ChEA3 tissue library, lung

Content: genes co-expressed with the factor in samples of this tissue

Co-expressed genes (300):
GP6, NFE2, ACRBP, TREML1, CLEC1B, PTCRA, FRMD3, SMIM5, GFI1B, SNCA, CMTM5, PIP4P2, AQP10, GRAP2, AC007906.1, RP11-1180F24.1, LY6G6F, ALOX12, GP9, P2RX1, CFAP161, INKA1, ITGA2B, CPNE5, RGS10,
TMEM40, PCP2, SCGB1C2, DDX11L9, ANKRD55, METTL21EP, PPBP, GNG11, MARCHF2, TUBA8, SPX, NAT8B, MPIG6B, NT5C3A, NT5M, CETP, RP11-578F21.9, PPBPP2, DDX11L2, CXCR2P1, LIMS1, RGS6, PF4, DYTN, RGS18,
CABP5, MAP3K7CL, MPP1, MINDY1, GP1BA, HBQ1, RAB4A, PTP4A2P2, TRPC2, AKAP19, SCGB1C1, RP3-370M22.8, DAPP1, RSU1, RUFY1, PLA2G12A, FKBP1B, SLFN14, CCT6A3P, SELP, MFSD2B, LGALS12, MAX, GMPR, PVALB,
PF4V1, LY6G6D, MED12L, TMEM91, MLH3, ATL1, ZNF271P, SMIM3, TMEM140, DDX11L10, GLYATL1P1, TRIM58, KIF28P, AGBL5, LAMTOR1, NRGN, SPDYC, SVIP, RP11-142C4.5, PLEKHA8P1, GPR55, ST3GAL3, ENKUR, HACD4, BANK1,
CAVIN2, LYPLAL1, MIR1199, RP11-550F7.1, MTFR1L, CA2, ACCSL, AP000705.8, TXNL4B, PGRMC1, GLYATL1P2, RAB37, THEM5, HEMGN, LY6G5C, KIF2A, GUCY1B1, BEND2, GRB14, PARVB, TRBV7-5, TMEM185A, P2RY12, CAMTA1, OST4,
MTHFD2L, CCT6A2P, TUBB1, RP11-142C4.4, NMNAT3, TNNC2, SEPTIN5, SLC18A2, GET1, TSPAN33, GNAZ, EMC3, XPNPEP1, ESAM, H1-6, JSRP1, TM6SF1, SNAP23, GASK1A, CRYL1, DAMA-236L13.19, LAMP5, XK, PADI4, VN1R110P,
STMP1, MLC1, RSPH14, TRIM40, ACSBG1, SCN1B, PTPN18, DNM3, STON2, FAXDC2, PLAAT1, HEXIM2, CARD19, TAL1, OR2B6, NCOA4, MORC1, LDLRAP1, ZCCHC17, RAB11A, GPX1, EFHC2, SH3BGRL, ILK, SNN,
DDX11L16, FO538757.2, TMCC2, WHAMMP2, H2AC6, CTSA, PRUNE1, ASS1P1, ARHGAP6, TCTA, ARPC1B, FERMT3, SWI5, MIGA2, LSMEM1, GNB5, PRKAR2B, PDCD10, DMTN, CLU, CAPN11, TBPL1, GP5, TRAPPC1, CRBN,
PDE6H, ITGB3, NDUFAF3, CYB5R1, TSPAN2, WBP2, GSTA6P, ZMYND12, GABARAPL2, EGF, SSX2IP, NCBP2L, EHD3, MFAP3L, CGRRF1, GGTA1P, LIPC, SEC14L5, DDX11L1, CTC-435M10.3, MMD, OR2B2, ANKDD1B, MTRF1L, RHCE,
UGT2B28, RRM2P3, ZNF185, DCLRE1A, LOXHD1, CCDC175, BBLN, PXT1, M1AP, LSM1, SLC24A3, PDZK1IP1, NIPSNAP3B, MFSD1, CDH20, XXBAC-BPG32J3.20, PTGS1, FAM81B, NDUFA5, ARHGAP18, TMC3, TUBA4A, DUSP22, PCYT1B, BIN2,
LPAR5, CNST, TLK1, GNG8, MYZAP, SCFD2, TP53TG3D, NDUFAF4P3, ANK1, VAMP7, RP11-544M22.13, AL356053.1, TBXA2R, RAB32, HYAL3, SH3BGRL2, AVPR1A, OAZ1, RP11-798K23.5, UIMC1, CHRNA2, GCSAML, RPA1, PIP4K2A, TMEM50A,
LY6G6E, PRKAR1B, ARL15, LIMS3, RDH11, SEPTIN4, ELOVL7, MPL, OR2W3, TRAPPC3L, H3P6, MTPN, AC006116.22, CLK3P2, CLEC2L, SRSF8, UBL4A, LEPROT, CMTM2, HGD, YIF1B, PSTPIP2, DYNLRB1, TSPAN18, GLYATL1
